Gene list: PMC9360443-41419 2022 5147 MOESM5 ESM.xlsx-DIF LATS1 SMAC 1A VS LATS1 SMAC-Gene Name LATS1
Species: Homo sapiens
Database: Enrichr library Rummagene kinases
Study: PMC9360443
Set type: gene sets mined from supplementary tables of open-access papers
Resource: https://rummagene.com/

Genes (18):
ADRM1 APEX1 APOC3 BIRC2 BIRC8 BTAF1 DSG1 FXR2 HAX1 KPRP MLF2 NOP58 PKP1 SF3B5 TIMM13 TRAF2 VDAC2 XIAP
